Organism: Danio rerio
Source: Alliance of Genome Resources disease annotations
Evidence codes: IEA electronic annotation

Associated genes (7):
- atp6v0a1a (ATPase H+ transporting V0 subunit a1a): implicated via orthology, IEA based on VPH1 (Sce)
- atp6v0a1b (ATPase H+ transporting V0 subunit a1b): implicated via orthology, IEA based on VPH1 (Sce)
- atp6v0a2a (ATPase H+ transporting V0 subunit a2a): implicated via orthology, IEA based on VPH1 (Sce)
- atp6v0a2b (ATPase H+ transporting V0 subunit a2b): implicated via orthology, IEA based on VPH1 (Sce)
- si:ch73-173p19.2 (si:ch73-173p19.2): implicated via orthology, IEA based on VPH1 (Sce)
- tcirg1a (T cell immune regulator 1, ATPase H+ transporting V0 subunit a3a): implicated via orthology, IEA based on TCIRG1 (Hsa), Tcirg1 (Mmu)
- tcirg1b (T cell immune regulator 1, ATPase H+ transporting V0 subunit a3b): implicated via orthology, IEA based on TCIRG1 (Hsa), Tcirg1 (Mmu), VPH1 (Sce)

Disease: autosomal recessive osteopetrosis 1
An osteopetrosis characterized by autosomal recessive inheritance that has material basis in homozygous or compound heterozygous mutation in the TCIRG1 gene on chromosome 11q13.2.
Identifier: DOID:0110942
Synonyms: Albers-Schonberg Disease, Autosomal Recessive; infantile malignant osteopetrosis 1; Marble Bones, Autosomal Recessive; OPTB1; TCIRG1-RELATED CONDITION; TCIRG1-RELATED DISORDERS
Parent terms: is a autosomal recessive disease; is a osteopetrosis
